Dental Enamel Hypoplasia
Homo sapiens, DisGeNET, all sources

UMLS: C0011351
Class: Disease or Syndrome

Score 0.3 or more (2):
- PTDSS1 (phosphatidylserine synthase 1)
- PEX26 (peroxisomal biogenesis factor 26)

Score 0.1 to 0.3 (58):
- AIRE (autoimmune regulator)
- COL17A1 (collagen type XVII alpha 1 chain)
- LAMB3 (laminin subunit beta 3)
- NF1 (neurofibromin 1)
- ALDH3A2 (aldehyde dehydrogenase 3 family member A2)
- AMBN (ameloblastin)
- AMELX (amelogenin X-linked)
- ATR (ATR checkpoint kinase)
- RUNX2 (RUNX family transcription factor 2)
- COL7A1 (collagen type VII alpha 1 chain)
- CREBBP (CREB binding lysine acetyltransferase)
- CYP27B1 (cytochrome P450 family 27 subfamily B member 1)
- EP300 (EP300 lysine acetyltransferase)
- ERCC2 (ERCC excision repair 2, TFIIH core complex helicase subunit)
- ERCC3 (ERCC excision repair 3, TFIIH core complex helicase subunit)
- ERCC4 (ERCC excision repair 4, endonuclease catalytic subunit)
- FGF10 (fibroblast growth factor 10)
- FGFR3 (fibroblast growth factor receptor 3)
- FGFR2 (fibroblast growth factor receptor 2)
- FLNB (filamin B)
- GALNT3 (polypeptide N-acetylgalactosaminyltransferase 3)
- GJA1 (gap junction protein alpha 1)
- GNAS (GNAS complex locus)
- GTF2E2 (general transcription factor IIE subunit 2)
- HLA-DQA1 (major histocompatibility complex, class II, DQ alpha 1)
- HLA-DQB1 (major histocompatibility complex, class II, DQ beta 1)
- ITGA6 (integrin subunit alpha 6)
- ITGB4 (integrin subunit beta 4)
- ITGB6 (integrin subunit beta 6)
- KCNJ2 (potassium inwardly rectifying channel subfamily J member 2)
- KRT14 (keratin 14)
- LAMA3 (laminin subunit alpha 3)
- LAMC2 (laminin subunit gamma 2)
- MMP1 (matrix metallopeptidase 1)
- OCRL (OCRL inositol polyphosphate-5-phosphatase)
- PCNT (pericentrin)
- PEX1 (peroxisomal biogenesis factor 1)
- PLEC (plectin)
- VDR (vitamin D receptor)
- RNF113A (ring finger protein 113A)
- OFD1 (OFD1 centriole and centriolar satellite protein)
- STX16 (syntaxin 16)
- CLDN1 (claudin 1)
- LONP1 (lon peptidase 1, mitochondrial)
- NUP133 (nucleoporin 133)
- IFT122 (intraflagellar transport 122)
- COG6 (component of oligomeric golgi complex 6)
- PORCN (porcupine O-acyltransferase)
- ROGDI (rogdi atypical leucine zipper)
- GRHL2 (grainyhead like transcription factor 2)
- NECTIN4 (nectin cell adhesion molecule 4)
- DDX59 (DEAD-box helicase 59)
- ACP4 (acid phosphatase 4)
- CYP2R1 (cytochrome P450 family 2 subfamily R member 1)
- DNAJC21 (DnaJ heat shock protein family (Hsp40) member C21)
- MPLKIP (M-phase specific PLK1 interacting protein)
- ODAPH (odontogenesis associated phosphoprotein)
- GTF2H5 (general transcription factor IIH subunit 5)

Score below 0.1, mostly text-mined (12):
ENAM, BMP2, BMP4, HMGN2, HPT, PEX6, PHEX, TH, TPH1, RELT, TPH2, EVC2
